macrophage activation involved in immune response
Macaca mulatta, Gene Ontology annotations

A change in morphology and behavior of a macrophage resulting from exposure to a cytokine, chemokine, cellular ligand, or soluble factor, leading to the initiation or perpetuation of an immune response.

Identifier: GO:0002281
Synonyms: macrophage polarization involved in immune response
Parent terms: is a leukocyte activation involved in immune response; is a macrophage activation; part of myeloid cell activation involved in immune response
Child terms with annotated genes: microglial cell activation involved in immune response (5)
Aspect: biological process
Evidence codes: IBA biological aspect of ancestor; IEA electronic annotation

Genes annotated directly (4):
- LBP (lipopolysaccharide binding protein): involved in, IEA; IBA
- PDGFRA (platelet derived growth factor receptor alpha): involved in, IBA
- SBNO2 (strawberry notch homolog 2): involved in, IEA; IBA
- SYK (spleen associated tyrosine kinase): involved in, IBA; IEA

Genes annotated directly: involved in, IEA (8):
- HAVCR2 (hepatitis A virus cellular receptor 2)
- TNF (tumor necrosis factor)
- DYSF (dysferlin)
- IFNG (interferon gamma)
- PLCG2 (phospholipase C gamma 2)
- NMI (N-myc and STAT interactor)
- IL33 (interleukin 33)
- IFI35 (interferon induced protein 35)

Further genes annotated to more specific terms (4):
- CX3CR1 (C-X3-C motif chemokine receptor 1)
- GRN (granulin precursor)
- TREM2 (triggering receptor expressed on myeloid cells 2)
- TYROBP (transmembrane immune signaling adaptor TYROBP)
